Organism: Drosophila melanogaster
Source: Alliance of Genome Resources disease annotations
Evidence codes: IEA electronic annotation

Associated genes (1):
- VhaAC45 (Vacuolar H[+] ATPase AC45 accessory subunit): implicated via orthology, IEA based on ATP6AP1 (Hsa)

Disease: immunodeficiency 47
A primary immunodeficiency disease characterized by liver dysfunction, recurrent bacterial infections, hypogammaglobulinemia, and defective glycosylation of serum proteins that has material basis in hemizygous mutation in the ATP6AP1 gene on chromosome Xq28.
Identifier: DOID:0112002
Synonyms: ATP6AP1-RELATED DISORDER; CDG2S; CDG IIs; CDGIIs; congenital disorder of glycosylation, type IIs; IMD47
Parent terms: is a congenital disorder of glycosylation type II; is a X-linked recessive disease; is a primary immunodeficiency disease
